microRNA set: TMTC4
Species: Homo sapiens
Database: miEAA, NPInter mature

microRNAs (55):
- hsa-miR-4330
- hsa-miR-1323
- hsa-miR-586
- hsa-miR-4261
- hsa-miR-579-3p
- hsa-miR-3185
- hsa-miR-195-3p
- hsa-miR-199a-3p
- hsa-miR-876-3p
- hsa-miR-3154
- hsa-miR-16-2-3p
- hsa-miR-449c-3p
- hsa-miR-3145-3p
- hsa-miR-223-3p
- hsa-miR-1284
- hsa-miR-522-3p
- hsa-miR-3146
- hsa-miR-616-3p
- hsa-miR-219a-5p
- hsa-miR-1185-5p
- hsa-miR-381-3p
- hsa-miR-135b-3p
- hsa-miR-373-3p
- hsa-miR-425-3p
- hsa-miR-300
- hsa-miR-656-3p
- hsa-miR-371a-3p
- hsa-miR-199b-3p
- hsa-miR-1252-5p
- hsa-miR-205-3p
- hsa-miR-520d-3p
- hsa-miR-603
- hsa-miR-506-3p
- hsa-miR-338-3p
- hsa-miR-124-3p
- hsa-miR-524-3p
- hsa-miR-4278
- hsa-miR-24-2-5p
- hsa-miR-641
- hsa-miR-499a-3p
- hsa-miR-4328
- hsa-miR-1283
- hsa-miR-548m
- hsa-miR-335-3p
- hsa-miR-411-3p
- hsa-miR-654-3p
- hsa-miR-3173-3p
- hsa-miR-584-5p
- hsa-miR-224-3p
- hsa-miR-379-3p
- hsa-miR-888-3p
- hsa-miR-3167
- hsa-miR-633
- hsa-miR-501-3p
- hsa-miR-554
